Organism: Homo sapiens
Source: Enrichr library DisGeNET
Set type: genes associated with a disease
Resource: https://www.disgenet.org

Genes (11):
- LEPR (leptin receptor)
- CASP1 (caspase 1)
- SYT1 (synaptotagmin 1)
- RELA (RELA proto-oncogene, NF-kB subunit)
- IL4 (interleukin 4)
- HLA-DRB1 (major histocompatibility complex, class II, DR beta 1)
- WNK1 (WNK lysine deficient protein kinase 1)
- GORASP1 (golgi reassembly stacking protein 1)
- RBM45 (RNA binding motif protein 45)
- CXCL8 (C-X-C motif chemokine ligand 8)
- DCLRE1C (DNA cross-link repair 1C)

Gene list: Amebiasis
